plant-type vacuole
Homo sapiens, Enrichr library Jensen COMPARTMENTS

Set type: proteins located in a subcellular compartment
Resource: http://compartments.jensenlab.org/

Genes (165):
VTA1, ZFYVE1, RAB5A, ARID1B, IGSF9, DUSP28, KCNMA1, TAX1BP3, BNIP1, VPS4A, PIKFYVE, GEMIN6, ATP2B3, PORCN, WNT10A, CHIC2, ERH, NLRX1, FBXO11, PI3, EXOC8, WDTC1, ZNF787, AQP1, ZC3H12A,
SLC20A1, TFF3, P4HTM, VPS45, SLC26A2, OSTM1, CCZ1, ATP5MC3, SOCS1, ABCA12, CRYGB, GLUD1, MGAM, VPS39, RIC1, SCGB1D4, VPS16, OMG, PTCHD3, MGAT4C, CCDC86, TPCN1, IST1, PNPLA8, TPK1,
AQP3, MRPS7, RNF13, CYB5R3, HPSE, KDELR1, CHMP1A, MGST3, XK, POLR3GL, SLC47A1, DEFA3, CALM2, SAMHD1, LAMTOR5, A4GALT, CCL13, NEGR1, PRF1, STX18, UTP25, SEC63, BAZ2A, CCZ1B, LOX,
RPL18, TP53INP1, SMR3B, SLC30A10, COL18A1, TPCN2, AQP8, RAB7A, VPS4B, YBX3, CLCN7, CARD16, KRT23, PFKP, GUSB, STAG2, SORD, ALPI, XPR1, TOM1, GOLPH3, PPP3R2, UGP2, DEFA1B, WFDC5,
SMPX, PERP, CHP1, CIRBP, RAPGEF1, PNMA3, SND1, AGPS, OPN1LW, TNS3, BNIP2, ZBTB25, ASPRV1, AGFG1, DEFA1, HSD17B10, RINT1, ADAM17, SOS1, ABCC10, INO80, OXA1L, ATP5MC2, CPA1, P4HB,
PLEK, SOS2, GPHA2, ITGA2, LGMN, ALB, PPA1, SLC50A1, SLC11A1, CALM1, GPR180, GIPC1, C1orf116, NMUR2, ZC3H12B, CLCN4, GABARAPL2, PRPF19, TERF1, AGK, PAH, ATP11A, AQP7, GABARAPL1, ATP6V0D2,
RGS1, EN1, ATP6V0D1, PFKL, ATP12A, CTTNBP2, ATP4A, TRK-CTT2, FAM220A, CALM3, MBNL3, SLC47A2, AQP6, ATP5MC1, ABI3
